# Severe intellectual disability and progressive spastic paraplegia

Organism: Homo sapiens
Source: Orphanet rare diseases and associated genes

A rare complex hereditary spastic paraplegia characterized by an early onset hypotonia that progresses to spasticity, global developmental delay, severe intellectual disability and speech impairment, microcephaly, short stature and dysmorphic features. Patients often become non-ambulatory, and some develop seizures and stereotypic laughter.

Associated genes (4):
- AP4M1 (adaptor related protein complex 4 subunit mu 1): disease-causing germline mutation(s), PMID:19559397
- AP4B1 (adaptor related protein complex 4 subunit beta 1): disease-causing germline mutation(s), PMID:22290197 PMID:21620353
- AP4S1 (adaptor related protein complex 4 subunit sigma 1): disease-causing germline mutation(s), PMID:21620353
- AP4E1 (adaptor related protein complex 4 subunit epsilon 1): disease-causing germline mutation(s), PMID:20972249 PMID:21620353

Identifier: ORPHA:280763
Parent terms: is a Autosomal recessive complex spastic paraplegia; is a Rare syndromic intellectual disability without multiple congenital anomalies/dysmorphic syndrome
